PMC6787028-41467 2019 12518 MOESM10 ESM.xlsx-Erythroid Gene Sets-CFU-Pro UP
Homo sapiens, Enrichr library Rummagene signatures

Study: PMC6787028
Set type: gene sets mined from supplementary tables of open-access papers
Resource: https://rummagene.com/

Labelled up (121):
ABCA7, ACHE, ACSBG1, ADD2, AK1, ALAS2, ANK1, ANKRD12, AQP1, ARHGAP23, ASAP1, ATAD3A, ATAD3B, ATAD3C, ATAD5, ATN1, ATP1B2, BTG2, CA1, CABIN1, CAPRIN2, CD36, CENPF, CEP152, CIC,
CIT, CLASRP, CNN3, COL18A1, CPT1A, CRACD, CTTN, DAAM1, DDN, DMTN, DNAJA4, DOT1L, EHBP1L1, EP300, EPB42, FASN, FAXDC2, GAS2L1, GATA5, GATD1, GIGYF1, GOLGA4, GYPA, GYPB, GYPE,
HBA1, HBA2, HBZ, HCFC1, HEMGN, HMGCS1, IQSEC1, KANK2, KAT2B, KRT13, LENG8, LRP1, LTBP1, MAVS, MDN1, MFHAS1, MICALL2, MINK1, MKI67, MLXIP, MUC1, MYH10, MYH9, NCEH1, NCOR2,
NUMA1, OSBP2, PCSK9, PHOSPHO1, PHRF1, PIEZO1, PLEKHH3, POLR2A, PPP1R15A, PPP2R5B, PRRC2A, PRRC2C, PTPN23, RAB3IL1, RAP1GAP, RECQL4, REXO1, RGCC, RIPOR1, SEC14L4, SETD1A, SLC10A4, SLC16A9, SLC25A21, SLC25A37,
SLC4A1, SLC6A8, SNX22, SPEN, SPHK1, SPTA1, SPTB, SRCAP, SRRM2, SRSF5, ST6GALNAC4, STRIP2, TCOF1, TET3, TJP2, TLCD4, TONSL, VHL, WIPI1, ZBTB7A, ZFPM1
